Organism: Mus musculus
Source: miEAA, GO Annotations indirect mature

microRNAs (1):
- mmu-miR-126a-5p

microRNA set: folic acid-containing compound biosynthetic process (GO:0009396)
